Disease: Chronic metabolic acidosis
Species: Homo sapiens
Database: DisGeNET, all sources
UMLS: C0740749
Class: Disease or Syndrome

Score 0.1 to 0.3 (1):
GSS

Score below 0.1, mostly text-mined (5):
GH1, IGF1, SLC4A7, SLC4A8, SLC4A10
